Relations of Homo sapiens PPP4R3B in curated interaction databases, through Pathway Commons

PPP4R3B interacts with ALDH3A2 (IntAct/BioGRID) [PMID 26186194, 28514442, 33961781]; B4GALNT3 (BioGRID) [PMID 33961781]; BAG6 (IntAct/BioGRID) [PMID 26496610]; BNIP3 (IntAct/BioGRID) [PMID 28514442, 33961781]; BRD4 (BioGRID) [PMID 32416067]; CAPN1 (BioGRID) [PMID 22863883]; CCDC6 (IntAct/BioGRID) [PMID 28514442, 33961781]; CLEC16A (BioGRID) [PMID 36538041]; CNDP2 (BioGRID) [PMID 22863883]; COMTD1 (IntAct/BioGRID) [PMID 26186194, 28514442, 33961781]; CRAMP1 (IntAct/BioGRID) [PMID 28514442, 33961781]; CT45A5 (BioGRID) [PMID 33961781]; CUEDC1 (BioGRID) [PMID 33961781]; DHX38 (BioGRID) [PMID 33961781]; DIAPH1 (BioGRID) [PMID 22863883]; ECHS1 (BioGRID) [PMID 22863883]; EFNB1 (BioGRID) [PMID 33961781]; EIF3J (BioGRID) [PMID 35831314]; FAM120AOS (BioGRID) [PMID 33961781]; FEZ1 (IntAct/BioGRID/HPRD) [PMID 16169070]; FKBP8 (BioGRID) [PMID 35831314]; GCK (BioGRID) [PMID 26344197]; GPR17 (BioGRID) [PMID 33961781]; H2AX (IntAct) [PMID 18614045]; HNRNPD (IntAct/BioGRID) [PMID 26496610].
PPP4R3B interacts with HNRNPU (BioGRID) [PMID 26344197, 35831314]; HS3ST4 (BioGRID) [PMID 33961781]; HSPA13 (IntAct) [PMID 35914814]; ITGA6 (IntAct/BioGRID) [PMID 30021884]; KIF5B (BioGRID) [PMID 22863883]; KLC1 (BioGRID) [PMID 22863883]; KLC2 (BioGRID) [PMID 22863883]; KYNU (BioGRID) [PMID 22939629]; LACTB2 (BioGRID) [PMID 22939629]; LPCAT2 (BioGRID) [PMID 33961781]; MBD3 (BioGRID) [PMID 35831314]; NANS (BioGRID) [PMID 22863883]; NASP (BioGRID) [PMID 35831314]; NHERF1 (BioGRID) [PMID 22863883]; NR2C2 (BioGRID) [PMID 30463901]; NTRK1 (BioGRID) [PMID 25921289]; OSBPL8 (BioGRID) [PMID 26344197]; PLA2G2E (BioGRID) [PMID 33961781]; PLEKHA4 (BioGRID) [PMID 31091453]; PMPCB (IntAct/BioGRID) [PMID 26186194, 28514442, 33961781]; PNKD (IntAct/BioGRID) [PMID 26186194, 28514442]; PPP2CB (IntAct/BioGRID) [PMID 26496610]; PPP4C (IntAct/BioGRID/HPRD) [PMID 16085932, 17353931, 18614045, 18715871, 19156129, 20876121 and 5 more]; PPP4R2 (IntAct/BioGRID) [PMID 16085932, 18614045, 26344197, 26496610, 28330616, 28514442 and 2 more]; PPP4R3A (IntAct/BioGRID) [PMID 28514442, 33961781].
PPP4R3B interacts with PRMT5 (BioGRID) [PMID 35831314]; PRPF19 (BioGRID) [PMID 29395067]; PTPN23 (BioGRID) [PMID 22863883]; RNF113A (BioGRID) [PMID 35819319]; RNF4 (BioGRID) [PMID 29180619]; RNGTT (IntAct/BioGRID) [PMID 27880917, 29395067]; RPL23 (BioGRID) [PMID 22863883]; RPS3A (BioGRID) [PMID 33961781]; SIRT6 (BioGRID) [PMID 34244565]; SPATA1 (IntAct/BioGRID) [PMID 28514442]; SPG11 (IntAct); STK24 (BioGRID) [PMID 35831314]; SUPT5H (BioGRID) [PMID 29395067]; SYK (IntAct/BioGRID) [PMID 32707033]; TAFA3 (IntAct/BioGRID) [PMID 28514442, 33961781]; TGM2 (BioGRID) [PMID 22863883]; TRIM14 (BioGRID) [PMID 29053956]; TRIM28 (BioGRID) [PMID 22491012]; TRIM67 (BioGRID) [PMID 36215168]; UBXN10 (BioGRID) [PMID 26389662]; YWHAQ (BioGRID) [PMID 22863883]; ZNF785 (IntAct/BioGRID) [PMID 28514442, 33961781].
PPP4R3B is in a complex with PPP4C (IntAct) [PMID 14681455]; PPP4R2 (IntAct) [PMID 14681455].